Ubiquinone dehydrogenase deficiency
Homo sapiens, Enrichr library DisGeNET

Set type: genes associated with a disease
Resource: https://www.disgenet.org

Genes (12):
BCS1L, CYC1, HK1, LYRM7, MT-CYB, TTC19, UQCC1, UQCC2, UQCC3, UQCRB, UQCRC2, UQCRQ
